Organism: Homo sapiens
Source: Harmonizome dataset Pathway Commons Protein-Protein Interactions
Set type: interacting protein
Association: protein-protein associations from low-throughput or high-throughput protein-protein interaction data
Measurement: association by data aggregation

Genes (152):
ABHD10 AIFM1 ALDOA ALYREF ANXA2 ANXA5 BTF3 CALM1 CALR CALU CANX CASC3 CCT5 CFL1 CHAF1B CLGN CLU CMBL CNIH4 COLGALT1 COPS4 CPS1 CTSD DDX6 DHCR7
DNAJB11 DNAJC3 DYNC1H1 EDEM3 EEF1B2 EFEMP1 EIF2S2 EIF4A1 ELAVL1 ENO1 ERO1A ERP29 ERP44 EVL FAM133B FBXO2 FKBP10 G3BP1 G3BP2 GANAB GLB1 H2AX H3C2 H4C6 HEXA
HIBCH HLA-A HNRNPA1 HNRNPA2B1 HNRNPAB HNRNPC HNRNPD HNRNPDL HNRNPH3 HNRNPR HSD17B10 HSP90AA1 HSP90B1 HSPA13 HSPA1B HSPA1L HSPA6 HSPA7 HSPA9 HSPH1 HYOU1 ILF2 ITGA4 ITGB2 KLHL14
LDHB LDLR LGALS3BP LMNA LRRC7 LSM12 MAGT1 MATR3 MCRIP2 MOGS MSI2 MSN NACA NAXE NONO P3H1 P4HA2 P4HB PABPC1 PARP1 PCBP2 PDCD6 PDIA4 PDIA5 PDIA6
PEF1 PGK1 PKM PLOD1 POFUT1 PPIA PRDX3 PRDX4 PRDX6 PRKCSH PSMB3 PSMB4 PTGES2 RAB11B RCN2 RMDN1 RNF126 RPLP2 RPN2 RPS10 S100A4 SDF2 SDF2L1 SDF4 SEC61A1
SEH1L SERPINH1 SLC25A6 SNAPIN SNCA SOD2 SSBP1 STON2 SUMF2 SYNCRIP TAB2 TAGLN2 TKT TMEM43 TOR1AIP1 TOR1AIP2 TOR1B TOR3A TRAP1 TXNDC12 TXNDC5 UBC VAT1 VPS35 YWHAB
YWHAE YWHAZ

Gene set: TOR1A
torsin family 1, member A (torsin A). The protein encoded by this gene is a member of the AAA family of adenosine triphosphatases (ATPases), is related to the Clp protease/heat shock family and is expressed prominently in the substantia nigra pars compacta. Mutations in this gene result in the autosomal dominant disorder, torsion dystonia 1. [provided by RefSeq, Jul 2008] (NCBI Entrez Gene Database, 1861)
Link: http://www.ncbi.nlm.nih.gov/gene/1861
